Gene set: Calvarial Hyperostosis
Species: Homo sapiens
Database: Harmonizome dataset DisGeNET Gene-Phenotype Associations
Description: Excessive growth of the calvaria. (Human Phenotype Ontology, HP_0004490)
Link: https://www.disgenet.org/browser/0/1/0/C1863351
Set type: phenotype
Association: gene-phenotype associations curated from genetic association studies
Measurement: genetic association by data aggregation from genome-wide association and other genetic association studies

Genes (10):
AKT1 COL1A1 COX4I2 HNRNPA1 HNRNPA2B1 IDUA PRKAR1A PTEN SLC39A14 VCP
